ICX5600085
Homo sapiens, Probes & Drugs

Targets (9):
- HTR2A (5-hydroxytryptamine receptor 2A): biochemical pActivity 6.91
- HTR2C (5-hydroxytryptamine receptor 2C): biochemical pActivity 6.38
- HTR3B (5-hydroxytryptamine receptor 3B): biochemical pActivity 9.09
- HTR1A (5-hydroxytryptamine receptor 1A): biochemical pActivity 6.86
- HTR3E (5-hydroxytryptamine receptor 3E): cellular pActivity 8.52
- HTR3A (5-hydroxytryptamine receptor 3A): biochemical pActivity 9.09
- HTR3C (5-hydroxytryptamine receptor 3C): cellular pActivity 8.52
- HTR3D (5-hydroxytryptamine receptor 3D): cellular pActivity 8.52
- HTR1B (5-hydroxytryptamine receptor 1B): biochemical pActivity 6.43
